Organism: Xenopus tropicalis
Source: Alliance of Genome Resources disease annotations
Evidence codes: IEA electronic annotation

Associated genes (7):
- cryaa (crystallin alpha A): implicated via orthology, IEA based on Hsp67Bc (Dme)
- cryab (crystallin alpha B): implicated via orthology, IEA based on Hsp67Bc (Dme)
- hsp30d (heat shock protein 30d): implicated via orthology, IEA based on Hsp67Bc (Dme)
- hsp30e (heat shock protein 30E): implicated via orthology, IEA based on Hsp67Bc (Dme)
- hspb2 (heat shock protein family B (small) member 2): implicated via orthology, IEA based on Hsp67Bc (Dme)
- hspb8 (heat shock protein family B (small) member 8): implicated via orthology, IEA based on HSPB8 (Hsa), Hspb8 (Mmu)
- LOC100489058 (heat shock protein 30C): implicated via orthology, IEA based on Hsp67Bc (Dme)

Disease: autosomal dominant distal hereditary motor neuronopathy 2
An autosomal dominant distal hereditary motor neuronopathy that is characterized by onset of slowly progressive distal limb weakness and atrophy with onset between 15 to 25 years of age and that has material basis in heterozygous mutation in the gene encoding heat-shock 22-kD protein-8 (HSPB8) on chromosome 12q24.
Identifier: DOID:0111206
Synonyms: autosomal dominant adult spinal muscular atrophy IIA; Charcot-Marie-Tooth disease, spinal, IIA; DHMN2A; distal hereditary motor neuronopathy type 2; distal hereditary motor neuronopathy type 2A; distal hereditary motor neuronopathy, type IIA
Parent terms: is a Charcot-Marie-Tooth disease type 2; is a autosomal dominant distal hereditary motor neuronopathy
